# negative regulation of protein sumoylation

Organism: Xenopus tropicalis
Source: Gene Ontology annotations
Aspect: biological process
Evidence codes: IEA electronic annotation

Any process that stops, prevents, or reduces the frequency, rate or extent of the addition of SUMO groups to a protein.

Genes annotated directly (1):
- LOC116407633 (repetitive proline-rich cell wall protein 2-like): acts upstream of or within, IEA

Identifier: GO:0033234
Synonyms: negative regulation of sumoylation
Parent terms: is a regulation of protein sumoylation; is a negative regulation of protein modification by small protein conjugation or removal
Regulates: negatively regulates protein sumoylation
